Structure: ray
Species: Caenorhabditis elegans
Database: WormBase anatomy annotations
Description: male sensory organ; nine bilateral pairs of finger-like rays (numbered 1 to 9, Left/Right) radiate from the tail and are embedded in a cuticlar fan.
Identifier: WBbt:0006941
Parent terms: is a male-specific; is a sensillum
Child terms with annotated genes: ray 1 (63); ray 2 (65); ray 3 (62); ray 4 (64); ray 5 (67); ray 6 (64); ray 7 (66); ray 8 (63); ray 9 (68); ray neuron (406)
Further genes annotated only to more specific terms: 396

Genes expressed here (23):
- acr-18 (AcetylCholine Receptor): partial, WBPaper00042229
- aqp-8 (Aquaporin-9): WBPaper00041981
- cdc-25.4 (M-phase inducer phosphatase): WBPaper00050301
- chpf-2 (EF-hand domain-containing protein): WBPaper00048801
- dyf-5 (Serine/threonine-protein kinase dyf-5): uncertain, WBPaper00029264
- egl-2 (Potassium voltage-gated channel protein eag): WBPaper00059520
- elp-1 (Echinoderm microtubule-associated protein-like elp-1;HELP domain-containing protein): partial, WBPaper00032363
- gei-8 (Nuclear receptor corepressor 1): WBPaper00042128
- ifa-4 (Intermediate filament protein ifa-4): WBPaper00054672
- lov-1 (Location of vulva defective 1): WBPaper00005642
- mab-31 (Male abnormal protein mab-31): WBPaper00036735
- nck-1 (NCK (Non-Catalytic region of tyrosine Kinase) adaptor protein family): WBPaper00038275
- nhr-207 (Nuclear receptor): partial, WBPaper00036257
- nhr-208 (Nuclear Hormone Receptor family): partial, WBPaper00036257
- nhr-60 (Nuclear hormone receptor family member nhr-60): WBPaper00030774
- pezo-1 (Piezo-type mechanosensitive ion channel component 1): WBPaper00062168
- pkd-2 (Polycystin-2): WBPaper00005642
- ptc-3 (Protein patched homolog 3): WBPaper00037993
- rgba-1 (Defensin-like protein): WBPaper00053333
- sti-1 (Stress-induced-phosphoprotein 1): WBPaper00033208
- trak-1 (HAP1 N-terminal domain-containing protein): uncertain, WBPaper00031987
- unc-40 (Netrin receptor unc-40): WBPaper00041473
- unc-6 (Netrin unc-6): WBPaper00036072

Genes expressed here: WBPaper00053510 (10):
- srh-210 (pseudo)
- srj-27 (Serpentine Receptor, class J)
- srh-270 (Serpentine Receptor, class H)
- srh-71 (Serpentine Receptor, class H)
- srab-8 (Serpentine Receptor, class AB (Class A-like))
- sra-14 (G protein-coupled receptor)
- srh-11 (Serpentine Receptor, class H)
- srg-5 (Serpentine receptor class gamma-5)
- srj-38 (Serpentine receptor class J-38)
- srr-1 (Serpentine Receptor, class R)

Genes expressed here: enriched, WBPaper00013489 (27):
zip-8, cwp-3, sre-50, cwp-1, srw-85, eyg-1, hlh-10, AH6.3, srw-22, aptf-4, twk-9, tbb-4, cwp-2, srj-10, Y49G5A.1, cwp-4, C09B9.85, srw-140, str-64, ceh-43, jmjd-1.1, egl-46, sra-1, hlh-4, mlk-1,
ceh-48, ces-2
